HOA
Caenorhabditis elegans, WormBase anatomy annotations

Neuron class of one male-specific sensory neuron associated with hook sensillum, receptor anterior to cloaca in male.

Identifier: WBbt:0004762
Parent terms: is a HO neuron

Genes expressed here (13):
- ttll-11 (Tubulin polyglutamylase ttll-11): WBPaper00053343
- rig-6 (Contactin rig-6): WBPaper00041705
- dop-2 (Dopamine receptor 2): WBPaper00047129
- pkd-2 (Polycystin-2): WBPaper00005642
- osm-6 (Intraflagellar transport protein 52 C-terminal domain-containing protein): WBPaper00045644
- cysl-1 (Cysteine synthase 1): WBPaper00040881
- tbb-4 (Tubulin beta-4 chain): uncertain, WBPaper00036195
- unc-7 (Innexin;Innexin unc-7): WBPaper00047129
- avr-14 (Ig-like domain-containing protein;Neurotransmitter-gated ion-channel ligand-binding domain-containing protein): WBPaper00047129
- mab-21 (Protein male abnormal 21): WBPaper00004801
- tba-9 (Tubulin alpha chain): uncertain, WBPaper00036195
- eat-4 (Major facilitator superfamily (MFS) profile domain-containing protein;putative vesicular glutamate transporter eat-4): WBPaper00060815
- mab-3 (Protein male abnormal 3): uncertain, WBPaper00004324
